# Smooth Muscle Contraction

Organism: Rattus norvegicus
Source: Reactome, Enrichment Map gene sets
Note: members projected from human orthologs

Genes (27):
Calm3, Itga1, Myl12a, Lmod1, Tpm4, Cald1, Pxn, Tpm1, Itgb5, Myl12b, Pak2, Gucy1b1, Pde5a, Myl7, Tpm2, Gucy1b2, Myl6, Myl11, Pak1, Gucy1a1, Myl10, Gucy1a2, Vcl, Mylk, Sorbs3,
Myl9, Tln1

Identifier: R-RNO-445355.1
